retrovesicular ganglion neuron(WBbt:0005403)
Caenorhabditis elegans, WormEnrichr library Anatomic Associations WormBase 2018

Set type: genes associated with an anatomical structure

Genes (99):
deg-3 dbl-1 ceh-16 ser-2 snf-11 nhr-83 pdfr-1 ast-1 lim-6 ace-2 wrk-1 npr-17 che-7 hum-2 ins-17 unc-3 vem-1 dkf-2 sup-1 glr-4 exp-1 rig-6 ddr-2 flp-1 magi-1
npr-2 elt-1 plc-1 cho-1 lin-11 unc-6 rab-6.1 mig-13 sng-1 twk-3 flp-7 unc-53 bnc-1 tba-9 dop-5 unc-71 egl-43 pag-3 unc-9 coq-8 ceh-12 inx-18 unc-129 vab-7 acc-2
flp-22 unc-4 plr-1 pbo-5 syg-1 glr-5 unc-7 eol-1 pdf-2 pha-4 fax-1 lite-1 efn-2 flp-18 vab-15 nhr-67 unc-8 deg-1 glr-1 ced-10 unc-55 inx-8 eat-4 acc-4 del-1
madd-4 cfi-1 unc-46 lin-12 pkc-1 flp-11 unc-47 ntr-2 dop-6 npr-1 lgc-53 lev-8 nmr-1 sra-11 glr-2 top-1 nhr-66 bicd-1 unc-25 mom-5 F10E7.9 unc-17 riok-1 F59E11.7
